microRNA set: Endocytosis
Species: Gallus gallus
Database: miEAA, KEGG mature

microRNAs (3):
gga-miR-221-3p gga-let-7b gga-let-7a-5p
